sphingomyelin phosphodiesterase activity (GO:0004767)
Mus musculus, miEAA, GO Annotations indirect mature

microRNAs (8):
- mmu-miR-466d-5p
- mmu-miR-1896
- mmu-miR-1199-5p
- mmu-miR-466k
- mmu-miR-466l-5p
- mmu-miR-1195
- mmu-miR-3089-5p
- mmu-miR-466i-5p
